G protein-coupled acetylcholine receptor signaling pathway
Homo sapiens, Harmonizome dataset GO Biological Process Annotations 2025

Link: http://amigo.geneontology.org/amigo/term/GO:0007213
Set type: biological process
Association: gene-biological process associations from curated gene annotations
Measurement: association by literature curation

Genes (18):
AGRN, CDK5R1, CHRM1, CHRM2, CHRM3, CHRM4, CHRM5, GNA11, GNA15, GNAQ, GNB1, GRK2, HRH3, HRH4, OPRM1, PLCB1, RGS10, RGS8
